# Neurofibromatosis

Organism: Homo sapiens
Source: Enrichr library Rare Diseases AutoRIF ARCHS4 Predictions
Set type: genes associated with a disease
Resource: https://amp.pharm.mssm.edu/geneshot/

Genes (200):
ABCC1, ABL1, ACIN1, ACTN4, ADAM9, ADIPOR2, AKT1, AKT1S1, ANKRD52, ANO6, AP2B1, AP3D1, APH1A, APLP2, ARCN1, ARFGEF2, ARHGAP35, ARHGEF11, ATP13A3, ATRN, ATXN2L, ATXN7L3, BAG6, BLTP2, CALR,
CANX, CAPNS1, CAPRIN1, CARM1, CCAR2, CCDC47, CDC42BPB, CDC50A, CENPB, CERS2, CLIC4, CLPTM1, CLTC, CLUH, CMTR1, CNOT1, CNOT12, COPA, COPG1, CRTAP, CTNNA1, CTNND1, CYFIP1, DAG1, DDB1,
DDX42, DVL3, DYNC1H1, EEF2, EIF3B, EIF4G1, EIF4H, EPB41L2, ERF, ETF1, FAM120A, FAM168B, FLII, FLNA, FUBP3, GALNT2, GANAB, GATAD2A, GBF1, GCN1, GLUD1, GNA12, GNB1, GPR107, GRINA,
GTF3C1, HDGF, HDLBP, HIRA, HMGXB3, HNRNPL, HNRNPUL1, HTT, HUWE1, HYOU1, ICMT, INCENP, INPPL1, INTS1, IPO7, IRAK1, ISY1-RAB43, KDM5C, KHSRP, LAMC1, LAMP1, LARP1, LASP1, LMNB1, LMNB2,
LRPPRC, LRRC59, MAPKAP1, MCM3AP, MGAT4B, MINK1, MLEC, MOGS, MPRIP, MYH9, MYO1C, MYOF, NACC1, NCOR2, NDST1, NFE2L1, NIBAN2, NOMO1, NOMO2, NOP9, NPLOC4, NUCB1, NUP153, NUP205, OSBP,
P4HB, PDIA4, PES1, PHRF1, PIEZO1, PIP5K1A, PKM, PLCB3, PLXNB2, POFUT1, PRKCSH, PRKDC, PRPF19, PRPF8, PRRC2A, PSMD3, PTBP1, PTPA, PTPN11, RAB35, RAB5C, RAD23B, RRBP1, SCAF1, SDF4,
SEC16A, SEC61A1, SENP3, SEPTIN9, SHC1, SLC12A4, SLC39A14, SLC39A7, SLC4A2, SLC7A1, SMG5, SND1, SNRNP200, SNX33, SNX9, SPTBN1, SUPT6H, SURF4, SZRD1, TAOK2, TBC1D9B, TJP2, TM9SF3, TM9SF4, TMEM63B,
TNS3, TPD52L2, TPM4, TRAF7, TRIM28, TRIO, TRIP12, TRRAP, U2AF2, UBE2Z, UBE3C, UBP1, UBQLN1, UBR4, UGGT1, UPF1, USP5, VCP, WDR1, XPOT, YKT6, ZC3H7B, ZDHHC5, ZFP91, ZNF664
